Organism: Homo sapiens
Source: DisGeNET, all sources
Class: Finding

Score 0.1 to 0.3 (12):
CHN1 CREBBP EP300 FGFR3 FGFR2 FLNB WFS1 CTDP1 AP5Z1 SF3B4 EHMT1 TRAF7

Disease: Abnormality of the cervical spine
UMLS: C1852464
